hindgut morphogenesis (GO:0007442)
Drosophila melanogaster, FlyEnrichr library GO Biological Process GeneRIF

Set type: genes linked to the term through PubMed papers that mention both

Genes (10):
pbl Myo31DF Myo61F ds Fas3 ITP sqh tnc FoxL1 Lgr1
